# MP_DECREASED_COCHLEAR_OUTER_HAIR_CELL_NUMBER

Organism: Mus musculus
Source: MSigDB 2026.2.Mm, Mammalian Phenotype Ontology

decreased number (or less than the expected 3 rows) of the columnar outer hair sensory cells of the organ of Corti

Members (37):
Tmprss3, Hr, Clrn1, Slc44a2, Myo3a, Mif, Fgfr1, Thrb, Ush2a, Slc12a7, Tshr, Gfi1, Ap1g1, Alg10, Crmp1, Pou4f3, Cys1, Acan, Gsdme, Myo7a, Klc2, Slc12a2, Gas2, Fgf20, Igf1r,
Hgf, Ldhb, Slc26a5, Col11a1, Kcne1, Cldn9, Jag1, Cdkn2d, Nptn, Cdh23, Cachd1, Atp6v1b1

Exact source: MP:0004402
